# PMC9170821-JCMM-26-3183-s001.xlsx-Astro DAPI ERG VaDadj Vs NC-Gene ERG

Organism: Homo sapiens
Source: Enrichr library Rummagene transcription factors
Set type: gene sets mined from supplementary tables of open-access papers
Resource: https://rummagene.com/

Genes (1233):
AAK1, AASDH, ABCA1, ABCC4, ABCC9, ABHD17C, ABHD3, ABI3BP, ABLIM1, ACACB, ACO2, ACOT11, ACSBG1, ACSL1, ACSS1, ACSS3, ADAM28, ADAMTS9, ADAMTSL3, ADCY1, ADCY2, ADCY7, ADCY8, ADCYAP1R1, ADD3,
ADGRA3, ADGRB3, ADGRL3, ADGRV1, ADHFE1, ADM, ADRA1A, AFF1, AGFG2, AGL, AGT, AHCYL1, AHCYL2, AHDC1, AHI1, AHNAK, AK3, AK4, AK4P3, AKAP13, AKAP6, AKR1B1, ALDH1A1, ALDH1L1, ALDH7A1,
ALK, AMZ2, ANAPC16, ANGPT1, ANGPTL4, ANKDD1A, ANKFN1, ANKRD10, ANKRD11, ANKRD28, ANKRD44, ANKS1A, ANO5, ANTXR1, AOAH, AP1S2, AP3B2, APAF1, APBA2, APBB1IP, APC, APC2, APCDD1, APLNR, APOE,
AQP1, AQP4, AR, ARAP2, ARHGAP10, ARHGAP15, ARHGAP22, ARHGAP24, ARHGAP26, ARHGAP39, ARHGAP42, ARHGAP6, ARHGEF17, ARHGEF26, ARHGEF4, ARHGEF6, ARID1B, ARID4B, ARL15, ARMC2, ARMCX4, ARMH1, ARNT2, ARRB2, ARRDC4,
ARSG, ASAH1, ASB3, ASPH, ASTN1, ASTN2, ATF6, ATF7IP, ATG7, ATM, ATP11A, ATP13A3, ATP13A4, ATP13A5, ATP1A2, ATP2B2, ATP2C1, ATP8B4, ATP9A, B2M, B3GALT5, B3GLCT, B3GNT5, B4GALT1, BAALC,
BAG3, BAIAP3, BASP1, BBOX1, BBS2, BBX, BCAR3, BCAT1, BCKDHB, BCO1, BCR, BHLHE40, BICC1, BIRC6, BMP2K, BMP7, BMPR1B, BNC2, BOC, BRINP1, BRINP2, BRINP3, BTG1, C1RL, CA8,
CAB39, CAB39L, CABCOCO1, CABIN1, CACHD1, CACNA1C, CACNA2D1, CACNA2D3, CACNB2, CACYBP, CADM2, CADPS, CALCRL, CAMK2B, CAMK2D, CAMK2G, CAMTA1, CAPN2, CAPS2, CAPZB, CASK, CASP1, CC2D2A, CCDC14, CCDC148,
CCDC190, CCDC191, CCDC3, CCDC7, CCDC80, CCDC85A, CCND3, CCNH, CCNY, CCT4, CD109, CD163, CD38, CD44, CD74, CD86, CDC42EP4, CDH11, CDH2, CDH20, CDH4, CDHR3, CDK14, CDK19, CEBPD,
CELF2, CEP112, CEP170, CEP78, CFAP54, CFAP70, CFLAR, CHD1, CHD7, CHL1, CHORDC1, CHST11, CHST15, CHST3, CHST9, CIBAR1, CIITA, CLASP1, CLASP2, CLEC7A, CLK1, CLYBL, CMIP, CMKLR1, CMTM6,
CMTM7, CMYA5, CNKSR2, CNTFR, CNTN1, CNTN3, COL11A1, COL16A1, COL19A1, COL27A1, COL4A2, COL4A5, COL5A3, COLEC12, COP1, COPA, CORO2B, CP, CPE, CPED1, CPLANE1, CPNE8, CPVL, CRACD, CRB1,
CRB2, CREBZF, CRISPLD1, CRYL1, CSF1R, CSRNP3, CSRP1, CTBP2, CTNNA2, CTNND2, CTSB, CTSS, CTSZ, CTTNBP2, CUX1, CXCR4, CYFIP1, CYP46A1, CYP4F3, CYRIA, CYRIB, CYTH1, DAAM2, DAPK1, DCAKD,
DCHS2, DCLK1, DCLK2, DDAH1, DDR1, DDX5, DENND1A, DENND2B, DENND3, DGKB, DGKG, DIAPH2, DIP2B, DISC1, DKK3, DLC1, DLG2, DLGAP1, DMD, DNAH7, DNAI4, DNAJA1, DNAJB1, DNAJB6, DNER,
DOCK10, DOCK11, DOCK2, DOCK3, DOCK4, DOCK5, DOCK7, DOCK8, DPH6, DPP10, DPP6, DPYD, DPYSL2, DPYSL3, DRC11, DSCAM, DST, DTNA, DUSP10, DYNC1I1, DYNC2H1, DYNC2I1, DYRK1A, DZIP1, DZIP3,
ECHDC2, ECM2, EDNRB, EEF1B2, EEIG2, EFCAB6, EFEMP1, EFHC1, EFHC2, EFR3B, EGFR, ELF1, ELF2, ELL2, ELMO1, ELN, ELOVL5, EMID1, EML6, ENTPD1, ENTREP1, ENTREP2, EPB41L2, EPB41L3, EPHA5,
EPHA6, EPHB1, EPM2A, ERBB4, ERLEC1, ETNPPL, ETV6, EYA1, F3, FADS2, FAM135B, FAM13A, FAM13C, FAM149A, FAM171A1, FAM171B, FAM184A, FAM227A, FARP1, FAT3, FBXL18, FBXL7, FBXO11, FCGR2A, FCHSD2,
FEZ1, FGD2, FGD4, FGD6, FGF1, FGF2, FGFR2, FGFR3, FGGY, FHOD3, FIGN, FKBP4, FKBP5, FLI1, FLRT2, FMN1, FMN2, FMNL1, FMNL3, FN1, FNBP1, FNDC3A, FNIP2, FOXG1, FOXN3,
FOXP1, FOXP2, FREM1, FRMD4A, FRMD4B, FRMD6, FRMPD2, FRMPD2B, FRMPD3, FRS2, FRYL, FSTL1, FTH1, FTL, FUT9, FXR1, FYB1, FYN, FZD3, GAB1, GAB2, GAB4, GABBR1, GABRA2, GABRB1,
GALNT13, GALNT15, GALNT18, GALNT2, GALNT3, GAN, GAREM1, GATAD1, GEM, GEMIN8, GFAP, GINS3, GJA1, GLI3, GLIS3, GLS, GLUD1, GLUD2, GMPR, GNA13, GNA14, GNAS, GNG7, GPBP1, GPC4,
GPC5, GPC6, GPM6A, GPM6B, GPR155, GPR161, GPR75-ASB3, GPRIN3, GRAMD1C, GRAMD2B, GRB2, GREB1, GRIA2, GRIA3, GRID1, GRIK2, GRIN2C, GRIP1, GRK3, GRK4, GUCY1A1, H3-3A, H3-5, HCLS1, HCN1,
HDAC9, HEPACAM, HEPH, HERC4, HERPUD1, HES1, HFM1, HHAT, HIBCH, HIF1A, HIF3A, HILPDA, HIP1R, HMBOX1, HMGCLL1, HNF4G, HNRNPA2B1, HNRNPU, HOMER2, HPSE2, HS3ST4, HS6ST3, HSDL2, HSP90AA1, HSP90AA4P,
HSP90AB1, HSP90AB3P, HSPA1A, HSPA1B, HSPA4, HSPA4L, HSPB1, HSPD1, HSPH1, ICA1L, ID2, ID3, ID4, IDH2, IER5, IFNGR1, IGDCC4, IGFBP5, IGFBP7, IGSF11, IKZF1, IKZF2, IL10RA, IL11RA, IL18,
IL33, IL3RA, IL6ST, IL7, INO80D, INPP5D, INTU, IQCH, IQCK, IQGAP2, IRAG1, IRAG2, IRAK3, ITGA6, ITGA7, ITGAX, ITGB4, ITGBL1, ITM2B, ITM2C, ITPKB, ITPR2, ITSN2, JAKMIP1, JAKMIP2,
JAM2, JAZF1, JDP2, JUNB, KALRN, KANK1, KANSL1, KAZN, KBTBD11, KCNA2, KCND2, KCND3, KCNJ10, KCNJ3, KCNMA1, KCNN2, KCNN3, KCNQ3, KCTD1, KCTD16, KDM4C, KIAA1549L, KIAA1671, KIAA1755, KIAA1958,
KIF1B, KIF3A, KIT, KLF12, KLHL23, KLHL6, KMT2C, KMT2E, KNOP1, KREMEN1, KSR2, KYAT1, KYNU, LAMA1, LAMA2, LAMA4, LAT2, LCAT, LCP1, LDLRAD4, LGI1, LGMN, LGR4, LHFPL2, LHFPL6,
LIFR, LINGO1, LITAF, LIX1, LMNTD1, LMO3, LPCAT2, LPIN1, LRCH1, LRIG1, LRMDA, LRP12, LRP1B, LRP6, LRRC1, LRRC27, LRRC3B, LRRC4C, LRRC8A, LRRTM4, LSAMP, LTBP1, LYN, MACF1, MAGI2,
MALRD1, MAML3, MAMLD1, MAN1C1, MAN2A1, MANBA, MAOB, MAP1LC3B, MAP1LC3B2, MAP3K5, MAP3K8, MAP4K4, MAP7, MAPK10, MAPK4, MARK3, MASP1, MAST4, MAT2A, MBNL1, MBNL2, MBP, MCC, MCF2L, MDFIC,
MED12L, MEF2A, MEF2C, MEGF10, MEIS2, MERTK, METTL15, METTL15P1, METTL21A, MFHAS1, MFSD1, MGAT1, MGAT4A, MGAT4C, MGAT5, MIB1, MICALL2, MIS18BP1, MMD2, MOK, MOXD1, MPPED2, MRC1, MRPL18, MS4A6A,
MS4A6E, MSI1, MSN, MSR1, MT-ATP6, MT-CO2, MT-CO3, MT-CYB, MT-ND1, MT-ND2, MT-ND3, MT-ND4, MT1X, MT2A, MTHFD1L, MTSS1, MTSS2, MVB12B, MYCBP2, MYLK, MYO10, MYO9A, MYO9B, MYRIP, NAALADL2,
NADK2, NALCN, NALF1, NAMPT, NAV1, NAV2, NAV3, NCAM1, NCAM2, NCAN, NCK2, NCKAP1, NCOA2, NCOA3, NEBL, NEDD4L, NEGR1, NEO1, NFASC, NFAT5, NFATC2, NFIA, NFIB, NFIX, NHSL1,
NIPBL, NIPSNAP2, NKAIN2, NKAIN3, NKAIN4, NMD3, NME7, NOL4, NPAS2, NPAS3, NPHP1, NPNT, NR2F1, NR3C2, NRBP2, NRCAM, NRG2, NRG3, NRXN1, NSD3, NTM, NTN1, NTNG1, NTRK2, NTRK3,
NUFIP2, NUMB, NWD1, OPHN1, OSBPL11, OSBPL1A, OSBPL3, OSGIN2, OSMR, OTUD7A, OTUD7B, P2RY1, P2RY14, P4HA1, PABPC1, PABPC3, PACS1, PADI2, PAG1, PALD1, PAM, PAMR1, PAN3, PAPLN, PAPPA,
PARD3, PARD3B, PARP6, PARP8, PARVG, PBX1, PC, PCDH15, PCDH17, PCDH7, PCDH9, PCLO, PDE3A, PDE3B, PDE4DIP, PDE7B, PDE8A, PDGFRB, PDK4, PDLIM5, PDS5A, PDS5B, PEBP4, PELI1, PFKFB2,
PFKFB3, PFKP, PHACTR3, PHF21A, PHIP, PHKA1, PHKG1, PHYHIPL, PIAS1, PICALM, PIK3R5, PIP4K2A, PITPNC1, PITPNM2, PKIA, PKN2, PLCB1, PLCB4, PLCE1, PLCG1, PLCG2, PLCH1, PLCL2, PLCXD3, PLEKHA5,
PLEKHA6, PLOD2, PLPP1, PLPP3, PLSCR4, PLXDC2, PLXNA2, PLXNA4, PNPLA7, PON2, POU3F2, PPARD, PPARGC1A, PPFIA1, PPFIA2, PPP1R15A, PPP1R1C, PPP1R9A, PPP2R2B, PPP2R3A, PPP4R4, PPP6R3, PRDM5, PREX1, PREX2,
PRKAA2, PRKAG2, PRKCA, PRKCB, PRKCH, PRKCQ, PRKG1, PRR16, PRRX1, PRSS23, PRXL2A, PSAP, PSD2, PSD3, PSMA1, PSMG4, PTBP3, PTGES3, PTH1R, PTP4A2, PTPN20, PTPN4, PTPRC, PTPRE, PTPRJ,
PTPRZ1, PUM2, PURG, PXDN, PYGB, RAB11A, RAB1A, RAB31, RALGPS1, RANBP3L, RAP1A, RAPGEF1, RAPGEF3, RARB, RASA1, RASAL2, RASD1, RASGEF1A, RASGEF1B, RASL12, RAVER2, RB1, RBFOX2, RBM47, RCSD1,
RDX, REL, REPS1, RERGL, RETREG1, REV3L, RFX3, RFX4, RGL1, RGMA, RGS1, RGS20, RGS7, RGS9, RHBDF2, RHBDL2, RHOB, RHOBTB2, RHOBTB3, RHOJ, RHOQ, RICTOR, RIMKLB, RIMS1, RIN3,
RNF13, RNF130, RNF144B, RNF149, RNF180, RNF182, RNF19A, ROBO2, RORA, RORB, RPL13, RPLP1, RPS19, RPS6KA3, RTN4, RUBCNL, RUFY3, RUNX1, RUNX1T1, RUNX2, RYR3, SAFB2, SAMD11, SAMSN1, SANBR,
SARAF, SAT1, SBF2, SCAF11, SCP2, SDC3, SDC4, SDCBP, SDK1, SEC14L1, SEMA3A, SEMA3D, SEMA6A, SERPINE1, SERPINH1, SERPINI2, SESTD1, SETD5, SFMBT2, SFXN5, SGCD, SGIP1, SGMS1, SH3BGR, SH3KBP1,
SH3RF3, SH3TC1, SH3YL1, SHROOM3, SHTN1, SIDT1, SIPA1L1, SKAP2, SKIL, SLC11A1, SLC12A7, SLC13A3, SLC14A1, SLC16A9, SLC1A2, SLC1A3, SLC22A15, SLC22A5, SLC24A4, SLC25A37, SLC26A3, SLC2A13, SLC35F1, SLC38A1, SLC39A11,
SLC39A12, SLC39A14, SLC41A2, SLC4A4, SLC4A7, SLC6A1, SLC7A2, SLC8A1, SLC9A9, SLCO1C1, SLCO2B1, SLITRK5, SMAD9, SMAP2, SMARCA2, SMIM8, SMOC1, SMOX, SNAP23, SNCA, SNCAIP, SNED1, SNTG1, SNX29, SNX29P2,
SNX7, SOAT1, SOBP, SORBS1, SORCS3, SORL1, SORT1, SOS1, SOX2, SOX5, SOX6, SOX9, SPACDR, SPAG1, SPARCL1, SPATA6, SPEF2, SPEG, SPIDR, SPON1, SPP1, SPTAN1, SPTBN1, SRGAP1, SRGAP2,
SRGN, SRPX, SRPX2, SSH2, SSPN, ST6GAL1, ST6GAL2, ST7, STAG1, STARD13, STIP1, STK32A, STK33, STK39, STK4, STON2, STOX1, STPG2, STUM, STX7, STXBP5, STXBP5L, SUSD6, SWAP70, SYCP2,
SYK, SYNDIG1, SYNGAP1, SYNPO2, SYT14, SYT6, SYTL4, TACC1, TANC2, TAOK3, TBC1D22A, TBC1D2B, TBC1D32, TBC1D5, TBCK, TBL1XR1, TBXAS1, TCF12, TCF7L1, TCF7L2, TDRD3, TENM2, TENT2, TENT4B, TET1,
TET2, TET3, TEX9, TGFA, TGFB2, TGFBR1, TGFBR2, TGFBR3, THEMIS2, THRB, THSD7A, TIMP3, TJP1, TLE1, TLR2, TM6SF1, TMC1, TMEM108, TMEM132B, TMEM132E, TMEM135, TMEM164, TMEM232, TMEM243, TMEM38A,
TMSB4X, TNC, TNFAIP8, TNFRSF1B, TNIK, TNR, TNS1, TNS2, TOB1, TOP1, TOX, TPCN1, TPST1, TPT1, TPT1P8, TRAF3IP2, TRIM14, TRIM2, TRIM38, TRIM66, TRIM9, TRIO, TRMT9B, TRPC1, TRPM3,
TRPS1, TSHZ2, TSPAN6, TTC21A, TTC23, TTC7A, TTN, TTYH1, TUB, TUSC3, UBB, UBC, UBE2B, UBE2D3, UBE2E2, UBXN2B, UGCG, UNC79, UPF3A, UPP2, USH1C, USP15, USP6NL, UVRAG, VCAN,
VMP1, VPS13C, WAC, WASF3, WASHC4, WDFY4, WDR11, WDR17, WDR27, WDR49, WDR59, WFS1, WIPF1, WLS, WNK1, WNK2, WWC1, WWTR1, XPO1, YAP1, ZBTB7C, ZC2HC1A, ZC3HAV1, ZDHHC15, ZEB2,
ZFAND2A, ZFAND3, ZFHX2, ZFHX3, ZFHX4, ZFP36L1, ZFPM2, ZHX3, ZIC1, ZMAT1, ZMYM2, ZNF117, ZNF248, ZNF423, ZNF444, ZNF462, ZNF490, ZNF521, ZNF532, ZNF595, ZNF608, ZNF638, ZNF704, ZNF708, ZNF716,
ZNF718, ZNF726, ZNF728, ZNF732, ZNF827, ZNF90, ZNRF3, ZSWIM5

Study: PMC9170821
